Disease: congenital muscular dystrophy with rapid progression
Species: Xenopus laevis
Database: Alliance of Genome Resources disease annotations
Description: A congenital muscular dystrophy characterized by hypotonia and poor feeding apparent in infancy, delayed motor development with poor head control and inability to sit or walk, progressive weakness and lethargy, and respiratory insufficiency that has material basis in homozygous or compound heterozygous mutation in the BET1 gene on chromosome 7q21.
Identifier: DOID:0061202
Synonyms: MDRP
Parent terms: is a congenital muscular dystrophy; is a autosomal recessive disease
Evidence codes: IEA electronic annotation

Associated genes (2):
- bet1.L (Bet1 golgi vesicular membrane trafficking protein L homeolog): implicated via orthology, IEA based on BET1 (Hsa)
- bet1.S (Bet1 golgi vesicular membrane trafficking protein S homeolog): implicated via orthology, IEA based on BET1 (Hsa)
